Organism: Homo sapiens
Source: Probes & Drugs

Targets (4):
- ALDH1A1 (aldehyde dehydrogenase 1 family member A1): biochemical pActivity 4.65
- GAA (alpha glucosidase): biochemical pActivity 4.75
- KMT2A (lysine methyltransferase 2A): biochemical pActivity 4.75
- MEN1 (menin 1): biochemical pActivity 4.75

Compound: WAY-625013
